zinc ion import into organelle
Rattus norvegicus, Gene Ontology annotations

The directed import of zinc(2+) from the cytosol, across an organelle membrane, into the organelle.

Identifier: GO:0062111
Parent terms: is a zinc ion transmembrane transport
Child terms with annotated genes: zinc ion import into synaptic vesicle (4); zinc ion import into secretory vesicle (1); zinc ion import into lysosome (4); zinc ion import into mitochondrion (1); zinc ion import into Golgi lumen (3)
Aspect: biological process
Evidence codes: IEA electronic annotation; ISO sequence orthology; ISS sequence or structural similarity

Genes annotated directly (5):
- Slc30a1 (solute carrier family 30 member 1): involved in, ISS; IEA; ISO
- Slc30a2 (solute carrier family 30 member 2): involved in, IEA; ISO
- Slc30a10 (solute carrier family 30, member 10): involved in, IEA; ISO
- Slc30a8 (solute carrier family 30 member 8): involved in, ISS; IEA; ISO
- Slc30a5 (solute carrier family 30 member 5): involved in, IEA; ISO

Further genes annotated to more specific terms (8):
Ap3b1, Ap3b2, Ap3d1, Slc30a3, Slc30a4, Slc30a6, Slc30a7, Tmem163
